microRNA set: ZBTB41
Species: Homo sapiens
Database: miEAA, NPInter mature

microRNAs (34):
- hsa-miR-1-3p
- hsa-miR-1224-3p
- hsa-miR-130a-3p
- hsa-miR-144-3p
- hsa-miR-181a-3p
- hsa-miR-181b-5p
- hsa-miR-181c-3p
- hsa-miR-181d-5p
- hsa-miR-2054
- hsa-miR-206
- hsa-miR-2113
- hsa-miR-23a-3p
- hsa-miR-23b-3p
- hsa-miR-324-3p
- hsa-miR-374a-3p
- hsa-miR-374b-3p
- hsa-miR-4262
- hsa-miR-487a-3p
- hsa-miR-548a-5p
- hsa-miR-548b-3p
- hsa-miR-548c-3p
- hsa-miR-548d-3p
- hsa-miR-548h-5p
- hsa-miR-548i
- hsa-miR-548j-5p
- hsa-miR-548l
- hsa-miR-548w
- hsa-miR-551b-3p
- hsa-miR-559
- hsa-miR-568
- hsa-miR-584-5p
- hsa-miR-613
- hsa-miR-630
- hsa-miR-656-3p
